# amyotrophic lateral sclerosis type 15

Organism: Rattus norvegicus
Source: Rat Genome Database disease ontology annotations
Evidence codes: ISO sequence orthology

An amyotrophic lateral sclerosis that has material basis in mutation in the UBQLN2 gene on chromosome X.

Genes annotated directly (1):
- Ubqln2 (ubiquilin 2): ISO from OMIM; ISO from ClinVar PMID:19377476

Identifier: DOID:0060206
Synonyms: ALS15; amyotrophic lateral sclerosis 15; amyotrophic lateral sclerosis 15, with or without frontotemporal dementia; UBQLN2-RELATED DISORDER
Parent terms: is a amyotrophic lateral sclerosis; is a frontotemporal dementia
